Organism: Danio rerio
Source: ZFIN single-gene phenotypes, by affected structure or process
Aspect: biological process

Genes whose perturbation gives this phenotype (1):
- gba1 (glucosylceramidase beta 1): (disrupted) gba1<sh391/sh391> (TL) ZDB-PUB-150918-13

Further genes annotated to more specific terms (1):
st3gal5

Phenotype: sphingolipid metabolic process
The chemical reactions and pathways involving sphingolipids, any of a class of lipids containing the long-chain amine diol sphingosine or a closely related base (a sphingoid).
Identifier: GO:0006665
Synonyms: sphingolipid metabolism
Parent terms: is a lipid metabolic process
Child terms with annotated genes: glycosphingolipid metabolic process (1); sphingolipid biosynthetic process (1)
